Organism: Caenorhabditis elegans
Source: Alliance of Genome Resources curated wild-type expression

Genes expressed here (7):
- unc-103 (Cyclic nucleotide-binding domain-containing protein;Potassium voltage-gated channel unc-103): (Nematoda Life Stage, in situ reporter) PMID:12684455
- cho-1 (High-affinity choline transporter 1): (Nematoda Life Stage, in situ reporter) PMID:26705699
- cysl-1 (Cysteine synthase 1): (Nematoda Life Stage, in situ reporter) PMID:22405203
- rig-6 (Contactin rig-6): (Nematoda Life Stage, in situ reporter) PMID:23123963
- unc-7 (Innexin;Innexin unc-7): (Nematoda Life Stage, in situ reporter) PMID:26156999
- unc-17 (Vesicular acetylcholine transporter unc-17): (Nematoda Life Stage, in situ reporter) PMID:26705699; (Nematoda Life Stage, in situ reporter) PMID:11747813
- gar-3 (Muscarinic acetylcholine receptor gar-3): (Nematoda Life Stage, in situ reporter) PMID:17287516

Structure: PCBR
Neuron, ending is sheath of postcloacal sensilla in male
Identifier: WBbt:0004405
Parent terms: is a PCB; part of cloacal ganglion; part of postcloacal sensillum right
